ZNF569 (zinc finger protein 569)
Homo sapiens, ChEA3 tissue library, all tissues

Content: genes co-expressed with the factor in samples of this tissue

Co-expressed genes (300):
ZNF804B, HSDL1, YWHAQ, RP11-539G18.1, DDX5, NREP, MLLT11, HSF2, KIFAP3, TCEAL7, PCDHB2, DLX6, TXNDC16, MORF4L1, RCN2, SOX11, ARMC1, RBBP4P1, SGCE, STRAP, TRIM36, CALM2, PTBP2, NUDT21, NUDT11,
MARCHF6, IFT81, CEP57, PFN2, SERTAD4BP, CEP170P1, ISCA1P1, WASF1, WDR89, IFT80, RNF2, SNRPE, VBP1, CXADR, ZNF682, OR7E28P, SRP9, UBE2N, RO60, RBBP4, KNOP1P4, GTF2IP5, MORF4L2, RP11-690I21.3, NSF,
HNRNPDL, PAIP2, AC007326.1, TMSB15A, CSNK1A1, GSKIP, UBE2E3, AC090774.2, GXYLT1P5, CCDC160, CTD-2537I9.19, PROKR2, EIF1B, ZNF138, OBI1, GPRASP2, ATAD1, RBBP4P5, HSPE1-MOB4, ST6GALNAC3, ATAT1, ZNF610, SETBP1, DZIP3, SFTA3,
ZNF84, WSB1, PSPHP1, ITFG1, RP11-629F19.1, EXOC5, ZNF791, RFX3, SSBP2, CEP170, BOLA2P3, CCNG1, PTGES3, ZNF280C, ZNF197, CTD-2554C21.1, PXYLP1, RP11-17M15.2, FNBP1L, HNRNPH3, GSTA4, GLMN, RAB2A, KLHL7, ZNF284,
ZNF136, CSTF3, CCDC77, SNAPC3, TAF5, ZBED11, UBE2Q2P2, WNK3, ZNF529, CBX5, NCBP2, TMEM35A, SKP1, MRPL42, RP11-673D15.7, RALGAPA1, SMN2, WDR47, RP11-58A17.3, TUBA1A, ZNF714, ANKMY2, HDAC2, RCAN2, ZNF260,
SNX4, SNRPEP5, EPHA4, TAF7, FSD1L, AASDHPPT, SUMO1, FZD3, CCDC138, RP11-724O16.1, CTC-493P15.2, EID1, BTF3L4, RAB8B, DNAJA1, ATRX, CEP57L1, CRMP1, ZFP82, BRD3, ZNF90P2, TUBB2B, PPIP5K2, PHF6, FBXL2,
MTERF3, CTD-2272G21.2, DLX1, BMP3, MOB4, PCDHA9, CRYZL1, FBXO11, STMN1, FGF13, C2orf76, MSMO1, ATF7IP, TET1, ZNF670, VPS45, ZNF92, CTB-50E14.5, GET1, GNG2, CENPVL1, RP11-141O19.1, IRX1, ENY2, PCDHA2,
ZNF644, TMEM169, ZNF300, ZBTB33, ZNF883, SLC16A14, PHYHIPL, SYS1-DBNDD2, CCNJ, ZNF285, FXYD6, AC011043.2, AC011841.1, N4BP2, CCT8, NR2C1, RSPRY1, MPHOSPH9, RP11-293A21.2, ZNF721, POU3F3, ZNF451, PSMC6, TMEM67, PGBD1,
FOXG1, CTDSPL2, CTD-2561J22.1, COQ5, ZNF286B, SUB1, RAB22A, TRAM1L1, METTL14, SCAMP1, MAP3K13, SST, GPBP1, STARD3NL, ZNF484, TIGD7, SLC30A9, AMZ2P1, SEC61A2, ZNF624, ZNF544, SMIM8, LYRM1, CCDC15, NECAP1,
ZNF286A, PHOSPHO2, SUGT1, KLHL9, ORC3, UBQLN2, ZNF708, RBBP4P3, CACUL1, HNRNPH2, MTRNR2L12, LHX8, SCAPER, TRBV15, ATXN10, ETFRF1, MAPRE2, RUFY2, SHMT1P1, ASXL3, DCC, IL20RA, ZNF585A, PSMD10, AP000304.12,
PPP2CA, RP11-490D19.8, MAP2, RNF138, LCORL, ZNF559, ZNF675, RP11-242D8.2, ZNF214, IFT70B, THOC2, FAM171B, SCOC, MTF2, IDI1, BZW1, SMARCAD1, CLGN, DNAJC18, RSPH14, CCDC112, CEP135, CERS5, MRFAP1L1, PPM1A,
ZFAND6, ZNF93, SMC3, MAGED1, C18orf32, THAP9, LINC02210, POLB, ZNF43, UBE2V2, EFCAB5, KMT2C, ZNF85, ICE2, FEZ1, KCTD6, DYNC2LI1, ZNF570, YWHAZ, ANKRD13C, IGLV5-52, PCNX4, MACROH2A2, AC007326.9, ZNF821
